Organism: Macaca mulatta
Source: Gene Ontology annotations
Aspect: molecular function
Evidence codes: IEA electronic annotation; ISS sequence or structural similarity

Genes annotated directly (1):
- CA1 (carbonic anhydrase 1): enables, IEA; ISS

Genes annotated directly: enables, IEA (5):
- CA13 (carbonic anhydrase 13)
- CA2 (carbonic anhydrase 2)
- CA3 (carbonic anhydrase 3)
- CA5B (carbonic anhydrase 5B)
- CA7 (carbonic anhydrase 7)

GO term: cyanamide hydratase activity
Catalysis of the reaction: urea = cyanamide + H2O.
Identifier: GO:0018820
Parent terms: is a hydro-lyase activity
